Gene list: Anomalies of tooth position/malocclusion
Species: Homo sapiens
Database: Enrichr library PheWeb 2019
Set type: genes mapped to variants associated with a trait
Resource: http://pheweb.sph.umich.edu/

Genes (13):
BCL11A, DHODH, DNAH5, GOLGA8A, GOLGA8B, IL1RAP, MCPH1, PLCB1, RBFOX1, RTP4, SMYD3, TXNL4B, WNK1
